septin ring organization
Aspergillus nidulans FGSC A4, Gene Ontology annotations

Control of the formation, spatial distribution, and breakdown of the septin ring.

Identifier: GO:0031106
Synonyms: septin ring organisation
Parent terms: is a septin cytoskeleton organization
Child terms with annotated genes: septin ring assembly (3); septin ring disassembly (1)
Aspect: biological process
Evidence codes: IBA biological aspect of ancestor

Genes annotated directly (2):
- ANIA_05592 (Rho family guanine nucleotide exchange factor CDC24): involved in, IBA
- bud4 (protein bud4): involved in, IBA

Further genes annotated to more specific terms (4):
- ANIA_06908 (FHA domain protein)
- ANIA_09467 (protein phosphatase 2A regulatory subunit RTS1)
- aspD (septin CDC10)
- skpA (SCF ubiquitin ligase subunit skpA)
